microRNA set: GO0007417 central nervous system development
Species: Rattus norvegicus
Database: miEAA, miRWalk GO mature

microRNAs (19):
rno-miR-124-3p, rno-miR-200b-3p, rno-miR-200c-3p, rno-miR-21-5p, rno-miR-429, rno-miR-200a-3p, rno-miR-30d-5p, rno-miR-30a-5p, rno-miR-192-5p, rno-miR-25-3p, rno-miR-132-3p, rno-miR-30b-5p, rno-miR-30c-5p, rno-miR-30e-5p, rno-miR-374-5p, rno-miR-494-3p, rno-miR-290, rno-miR-92a-3p, rno-miR-215
